Organism: Homo sapiens
Source: Enrichr library GWAS Catalog 2025
Set type: genes mapped to variants associated with a trait
Resource: https://www.ebi.ac.uk/gwas

Genes (12):
- EHMT2 (euchromatic histone lysine methyltransferase 2)
- HLA-DPA1 (major histocompatibility complex, class II, DP alpha 1)
- HLA-C (major histocompatibility complex, class I, C)
- HLA-DOA (major histocompatibility complex, class II, DO alpha)
- HLA-DQB1 (major histocompatibility complex, class II, DQ beta 1)
- NOTCH4 (notch receptor 4)
- HLA-DPB1 (major histocompatibility complex, class II, DP beta 1)
- HLA-DQA2 (major histocompatibility complex, class II, DQ alpha 2)
- TCF19 (transcription factor 19)
- CD40 (CD40 molecule)
- HLA-DQB2 (major histocompatibility complex, class II, DQ beta 2)
- CFB (complement factor B)

Set: CHRONIC HEPATITIS B INFECTION
